# TIOTROPIUM

Organism: Homo sapiens
Source: Probes & Drugs

Targets (13):
- ADRA1A (adrenoceptor alpha 1A): biochemical pActivity 5.54
- CHRM1 (cholinergic receptor muscarinic 1): antagonist; biochemical pActivity 9.1; cellular pActivity 10.0
- CHRM2 (cholinergic receptor muscarinic 2): antagonist; biochemical pActivity 9.57; cellular pActivity 9.69
- CHRM3 (cholinergic receptor muscarinic 3): antagonist; biochemical pActivity 9.48; cellular pActivity 10.3; drug target
- CHRM4 (cholinergic receptor muscarinic 4): antagonist; biochemical pActivity 9.37; cellular pActivity 10.4
- CHRM5 (cholinergic receptor muscarinic 5): antagonist; biochemical pActivity 8.86; cellular pActivity 10.29
- GPM3: biochemical pActivity 9.39
- HRH1 (histamine receptor H1): biochemical pActivity 7.31; cellular pActivity 6.6
- KCNH2 (potassium voltage-gated channel subfamily H member 2): biochemical pActivity 4.95
- OPRK1 (opioid receptor kappa 1): biochemical pActivity 4.58
- PDE3A (phosphodiesterase 3A): biochemical pActivity 4.82
- TMEM97 (transmembrane protein 97): biochemical pActivity 5.69
- TSPO (translocator protein): biochemical pActivity 5.37
